Organism: Homo sapiens
Source: Harmonizome dataset GO Biological Process Annotations 2025
Set type: biological process
Association: gene-biological process associations from curated gene annotations
Measurement: association by literature curation

Genes (24):
AOAH, BPGM, DERA, FBXO17, FBXO2, FBXO27, FBXO44, FBXO6, FUCA1, GALE, GALK1, GALM, GALT, GLB1, MANBA, NAGA, NCCRP1, NEU2, NEU4, NGLY1, OGA, PGM1, SAMHD1, STT3B

Set: carbohydrate derivative catabolic process
The chemical reactions and pathways resulting in the breakdown of carbohydrate derivative. (Gene Ontology, GO_1901136)
Link: http://amigo.geneontology.org/amigo/term/GO:1901136
